Disease: leukoencephalopathy with brain stem and spinal cord involvement-high lactate syndrome
Species: Homo sapiens
Database: GenCC gene-disease validity submissions
Identifier: MONDO:0012622

Genes (1):
- DARS2 (aspartyl-tRNA synthetase 2, mitochondrial): definitive (autosomal dominant, Ambry Genetics); strong (autosomal recessive, Genomics England PanelApp); strong (autosomal recessive, Labcorp Genetics (formerly Invitae)) PMID:17384640 PMID:24566671; supportive (autosomal recessive, Orphanet) PMID:17384640; 2 more
